Organism: Rattus norvegicus
Source: Alliance of Genome Resources disease annotations
Evidence codes: IEA electronic annotation

Associated genes (7):
- Esco1 (establishment of sister chromatid cohesion N-acetyltransferase 1): implicated via orthology, IEA based on ECO1 (Sce)
- Rad21 (RAD21 cohesin complex component): implicated via orthology, IEA based on MCD1 (Sce)
- Rad21l1 (RAD21 cohesin complex component like 1): implicated via orthology, IEA based on MCD1 (Sce)
- Esco2-ps2 (establishment of cohesion 1 homolog 2 (S. cerevisiae), pseudogene 2): implicated via orthology, IEA based on ECO1 (Sce), ESCO2 (Hsa), esco2 (Dre)
- Sec23a (SEC23 A, COPII component): implicated via orthology, IEA based on SEC23 (Sce)
- Esco2 (establishment of sister chromatid cohesion N-acetyltransferase 2): implicated via orthology, IEA based on ECO1 (Sce), ESCO2 (Hsa), esco2 (Dre)
- Sec23b (SEC23 B, COPII component): implicated via orthology, IEA based on SEC23 (Sce)

Disease: Roberts syndrome
A syndrome characterized by tetraphocomelia, craniofacial anomalies, growth retardation, intellectual disability, and cardiac and renal abnormalities that has material basis in homozygous or compound heterozygous mutation in the ESCO2 gene on chromosome 8p21.1.
Identifier: DOID:5325
Synonyms: Appelt-Gerken-Lenz syndrome; hypomelia hypotrichosis facial hemangioma syndrome; long bone deficiencies associated with cleft lip-palate; pseudothalidomide syndrome; RBS; Roberts-SC phocomelia syndrome
Parent terms: is a autosomal recessive disease; is a syndrome; is a Ectromelia; is a Hypertelorism; is a Craniofacial Abnormalities
